# low-density lipoprotein particle

Organism: Homo sapiens
Source: Harmonizome dataset GO Cellular Component Annotations 2023
Set type: cellular component
Association: gene-cellular component associations from curated gene annotations
Measurement: association by literature curation

A lipoprotein particle, rich in cholesterol esters and low in triglycerides that is typically composed of APOB100 and APOE and has a density of 1.02-1.06 g/ml and a diameter of between 20-25 nm. LDL particles are formed from VLDL particles (via IDL) by the loss of triglyceride and gain of cholesterol ester. They transport endogenous cholesterol (and to some extent triglycerides) from peripheral tissues back to the liver. (Gene Ontology, GO_0034362)

Genes (7):
APOA5, APOB, APOC2, APOE, APOM, PLA2G7, SELENOS

Link: http://amigo.geneontology.org/amigo/term/GO:0034362
